Gene set: maintenance of protein localization in endoplasmic reticulum (GO:0035437)
Species: Caenorhabditis elegans
Database: WormEnrichr library Coexpression Predicted GO Biological Process 2018
Set type: genes predicted for the term from their co-expression with genes already linked to it

Genes (77):
- abi-1 (SH3 domain-containing protein)
- acl-9 (Phospholipid/glycerol acyltransferase domain-containing protein)
- aph-1 (Gamma-secretase subunit aph-1)
- apx-1 (Anterior pharynx in excess protein 1;Delta-like protein;EGF-like domain-containing protein)
- C24F3.2 (protein-tyrosine-phosphatase)
- C30B5.2 (Vacuolar protein sorting-associated protein 55 homolog)
- C34D4.4 (putative Golgi apparatus membrane protein-like protein C34D4.4)
- ccnk-1 (Cyclin-like domain-containing protein)
- cdk-7 (Cyclin-dependent kinase 7)
- ced-3 (Cell death protein 3 subunit p17)
- cit-1.1 (Cyclin-T1.1)
- cnd-1 (Neurogenic differentiation factor 1)
- cope-1 (Coatomer subunit epsilon)
- cpg-1 (Chondroitin proteoglycan 1)
- cpg-2 (Chondroitin proteoglycan-2)
- cyb-2.2 (Cyclin N-terminal domain-containing protein)
- cyy-1 (Cyclin-Y)
- dscc-1 (Sister chromatid cohesion protein DCC1)
- fsn-1 (F-box/SPRY domain-containing protein 1)
- gld-3 (Defective in germ line development protein 3)
- gon-14 (HAT C-terminal dimerization domain-containing protein)
- gpd-1 (Glyceraldehyde-3-phosphate dehydrogenase 1)
- gut-2 (U6 snRNA-associated Sm-like protein LSm2)
- hop-1 (Presenilin hop-1)
- inx-22 (Innexin)
- lag-1 (Suppressor of hairless protein homolog)
- let-92 (Serine/threonine-protein phosphatase 2A catalytic subunit)
- lin-54 (CRC domain-containing protein;Protein lin-54)
- meg-2 (Protein meg-2)
- mei-1 (Meiotic spindle formation protein mei-1)
- mei-2 (Meiotic spindle formation protein 2)
- mex-1 (C3H1-type domain-containing protein)
- mex-5 (Zinc finger protein mex-5)
- mex-6 (Zinc finger protein mex-6)
- mom-2 (Protein mom-2)
- mrg-1 (Mortality factor related protein 1)
- nhr-23 (Nuclear hormone receptor family member nhr-23)
- npp-19 (Nucleoporin NUP35)
- npp-22 (Nucleoporin ndc-1)
- nprl-3 (GATOR complex protein NPRL3)
- nse-1 (Phorbol-ester/DAG-type domain-containing protein)
- nse-4 (Non-structural maintenance of chromosomes element 4)
- nstp-10 (GDP-fucose transporter;Sugar phosphate transporter domain-containing protein)
- oma-2 (CCCH-type zinc finger protein oma-2)
- ostd-1 (Dolichyl-diphosphooligosaccharide--protein glycosyltransferase subunit 2)
- pal-1 (Homeobox protein pal-1)
- pen-2 (Gamma-secretase subunit pen-2)
- pgap-1 (GPI inositol-deacylase)
- pir-1 (RNA/RNP complex-1-interacting phosphatase homolog)
- plk-1 (Serine/threonine-protein kinase plk-1)
- pos-1 (RNA-binding protein pos-1)
- psf-1 (putative DNA replication complex GINS protein PSF1)
- ptr-2 (SSD domain-containing protein)
- puf-3 (PUM-HD domain-containing protein)
- puf-5 (Pumilio domain-containing protein 5)
- puf-6 (Pumilio domain-containing protein 6)
- pup-2 (PAP-associated domain-containing protein)
- rad-51 (DNA repair protein RAD51 homolog)
- rde-3 (PAP-associated domain-containing protein)
- rnp-8 (RRM domain-containing protein)
- samp-1 (Transmembrane protein 201 homolog)
- sip-1 (Stress-induced protein 1)
- spn-4 (RRM domain-containing protein)
- sqv-2 (Beta-1,3-galactosyltransferase sqv-2)
- srdf-3 (Polyprenal reductase)
- sun-1 (Sun domain-containing protein 1)
- swt-4 (Sugar transporter SWEET)
- tag-296 (Glycolipid transfer protein domain-containing protein)
- tbc-20 (Rab-GAP TBC domain-containing protein)
- tbp-1 (TATA-box-binding protein)
- tpxl-1 (TPX2 domain-containing protein)
- trpp-3 (Trafficking protein particle complex subunit 3 homolog)
- tsp-12 (Tetraspanin-12)
- unc-50 (Protein unc-50)
- wee-1.3 (Membrane-associated tyrosine- and threonine-specific cdc2-inhibitory kinase wee-1.3)
- zif-1 (Zinc finger-interacting factor 1)
- zipt-11 (Zinc transporter ZIP11)
